GO term: positive regulation of autophagosome maturation
Species: Bos taurus
Database: Gene Ontology annotations
Description: Any process that activates or increases the frequency, rate or extent of autophagosome maturation.
Identifier: GO:1901098
Synonyms: activation of autophagosome maturation; positive regulation of autophagic vacuole fusion; positive regulation of autophagosome fusion; up regulation of autophagic vacuole fusion; up regulation of autophagic vacuole maturation; up regulation of autophagosome maturation
Parent terms: is a positive regulation of organelle organization; is a positive regulation of macroautophagy; is a positive regulation of protein-containing complex disassembly; is a regulation of autophagosome maturation
Regulates: positively regulates autophagosome maturation
Aspect: biological process
Evidence codes: IBA biological aspect of ancestor; IEA electronic annotation; ISS sequence or structural similarity

Genes annotated directly (4):
- ADRB2 (adrenoceptor beta 2): involved in, ISS; IEA
- FYCO1 (FYVE and coiled-coil domain autophagy adaptor 1): involved in, IEA
- CALCOCO2 (calcium binding and coiled-coil domain 2): involved in, ISS; IBA
- SMCR8 (SMCR8-C9orf72 complex subunit): involved in, IEA
